DisGeNET Gene-Disease Associations
Organism: Homo sapiens
Source: Harmonizome
Gene-disease associations sourced from curated repositories, GWAS catalogues, animal models and the scientific literature

FBLN1 (Vitreoretinal Dystrophy)
TP53 (Prognostic Breast Cancer Ajcc V13)
SCN2A (Early Infantile Epileptic Encephalopathy, Refractory)
FSCN1 (Cerebellar Infarction)
CDKN2A (Gastric Adenosquamous Carcinoma)
C1QBP, CD8A, ING2, LMNA (Circovirus Infections)
OPA1 (Progressive Optic Neuropathy)
AFP, ENOSF1, MECP2, RECQL4 (Mosaic Trisomy 8 Syndrome)
CLOCK, LEP, PER2 (Night Eating Syndrome)
BTK (Enteroviral Hepatitis)
IL18 (Chronic Sialoadenitis)
DDX39A, DDX39B, SLC7A9, STAT2 (Marburg Virus Disease)
CLCN1, SCN4A (Becker Generalized Myotonia)
ATN1 (Blast Cell Leukemia)
TP53 (Multicentric Breast Carcinoma)
FGF23 (Massive Calcification In Paraplegic)
CDKN2A (Childhood Melanoma)
COL4A3, COL4A4, COL4A5 (Anterior Lenticonus; A conical projection of the anterior surface of the lens, occurring as a developmental anomaly. (Human Phenotype Ontology, HP_0011501))
INS (Psychoses, Traumatic)
S100A1, S100B (Polyp Of Cecum)
CYP19A1, ERBB2 (Visceral Crisis)
ADRB2, IL4R, IL5 (Seasonal Rhinitis)
G6PC3 (Cor Triatriatum)
TBX15 (Pelvic Hypoplasia)
HGD, TMTC1 (Intervertebral Disk Calcification; The presence of abnormal calcium deposition of the intervertebral disk. (Human Phenotype Ontology, HP_0005645))
EGFR, PIK3CA, PTEN (Cerebelloparenchymal Disorder Vi)
SERPINE1 (Fibrous Nodule)
BCL2, TP53 (Recurrent Squamous Cell Carcinoma)
HMGA2 (Vulvar Deep "Aggressive" Angiomyxoma)
BCL2, EZH2, KDR, PTGS2, VEGFA (Endometrial Cystic Hyperplasia)
